# protein/peptide modification: absent

Organism: Nakaseomyces glabratus CBS 138
Source: Candida Genome Database phenotype annotations

The covalent modification of a specified protein.

Genes whose perturbation gives this phenotype (2):
- SET1 (histone methyltransferase SET1): null, haploid, classical genetics, lacking trimethylation of histone H3 lysine 4 PMID:36108742
- GCN2 (serine/threonine-protein kinase GCN2): null, haploid, classical genetics PMID:40677213
